Set: hsa-miR-4769-5p
Species: Homo sapiens
Database: Harmonizome dataset TargetScan Predicted Nonconserved microRNA Targets
Link: http://www.targetscan.org/cgi-bin/targetscan/vert_70/targetscan.cgi?mirg=hsa-miR-4769-5p
Set type: microRNA
Association: target gene-microRNA associations predicted using nonconserved miRNA seed sequences
Measurement: association by computational motif search

Genes (384):
CTNNA1 COL19A1 NRP1 LVRN ITGB1 MARCHF7 FZD1 RNF123 PRPS1 ZNF266 HSF2BP ANKRD49 OSER1 POU5F1 ACAN DLG1 ROR2 KLHL4 RILPL1 WSCD2 POU5F1B BRAT1 USP48 SLC1A3 NXPE1
PCMTD1 FLOT2 TLN2 SCNM1 ODAPH HCP5 RCN1 PARPBP ZC3H13 DDIT3 TMLHE MUC7 SCML4 ANKRD39 PPEF1 GALNT14 SLC28A1 VWA2 HDAC8 GFOD1 ZNF780B TNFSF12 SLC39A4 MIR646HG H6PD
TNFAIP8L2-SCNM1 CNTFR AOX1 MMP25 NOTCH2 AP5S1 FOSL1 CELA3B FBXO36 KRTAP5-11 RBFA GPR4 RTL8B RAB5A CELA3A EP400 BKGD SMIM7 LOC200726 ANKRD28 ALDH1A3 MED15 LY6E KRT10-AS1 EEF2K
CPZ CSTPP1 MRPS16 ACACA TTC22 KRI1 AFF2 XKR7 B4GALT6 OR52K1 C19orf53 MGMT KCNJ1 RUNX2 TBC1D1 CPSF7 F13A1 ARHGEF39 SUMF1 KRT71 CASKIN2 OSBP2 METTL16 ANAPC7 PPHLN1
LZTFL1 RAP1A LCMT1 FBXO34 EIF2AK1 RPL28 GPHRB BTNL8 CYP8B1 CDKN2B KLHL14 OR7A5 NEUROD2 FPR3 KRTAP5-8 PUS7L SLC6A14 CD47 COL4A6 DPP10 SVEP1 CEP126 GALNT10 FAM131B MFHAS1
AP1G1 FOSB PLEKHB2 LEPROT EPHX3 GFPT2 ACKR2 MRPL11 TRAK1 ZFAND2A SERPINA6 MCM3 PCYOX1L AHNAK2 QKI PODN TNFAIP6 TP53TG3B CAT MBP TCHHL1 FANK1 PLIN3 LPGAT1 TP53TG3
SOX13 GEN1 EPHB4 PDE7B CD300LB EGFLAM SLC20A2 FAM185A RAB3GAP2 PIP4K2B GALR1 SUGCT SF3B6 NDUFAF6 SGSH MAPDA NRGN ABCC8 ZNF737 CLEC3A ZSCAN12 NPC1 ZNF607 TMEM41B BTN3A3
PLEKHH3 TSEN34 MS4A2 ASH1L APCDD1L ATG7 SPRTN ZC3H14 TMEM221 OSBPL8 CDC37L1 ZNF578 MR1 SLC7A13 GATC PPP1R15B TMEM132E BTN3A2 RBM39 DNAJB5 CCDC144A LRRC15 CCND3 FAM222B PELI3
RFTN1 OSBPL3 PTGDR2 CASP14 VWA5B1 PTPN5 ZBTB24 GEMIN2 IL17RB SH3PXD2A SLC25A23 SMAP2 PLIN1 AIDA PATE1 PPP1R11 RHOBTB1 TYMS RAB18 LTBP2 HNF1B SEPTIN6 ZNF497 GGA2 GSTM5
PNPLA1 SH3BP5 C5orf63 MTSS2 ZNF407 RIC8B POLH SCRN1 MAPK14 TNS4 NKTR KDM4D DBT RDH10 ALDH3B2 ZNF473 QSER1 DNAH12 SMC4 HAUS6 HMGCS2 CIPC STXBP1 TNFSF14 ZFAND4
CYP4V2 ADAM30 DUXA P2RY13 ATAD3C DHX35 RNF32 ATP6AP2 ERG PDXK SH2B3 GSTM2 GPM6B TSN NNAT VARS1 EMX2 APOBEC3H PLEKHG7 LMF1 RETREG3 PCDH18 PTK2 FJX1 ZNF195
FOXO3 ZNF606 EIF3I LTBP1 GRAP IRAK1BP1 TAS2R20 FAM133A GANC KALRN WDR47 BICRAL UNC80 DCAF8 ZMAT2 LYVE1 ZBED11 SLC39A14 RGPD3 PALB2 PARP14 NOTCH2NLA WDR91 DHRSX BTBD19
STARD7 MED18 C9 LRRC10 S1PR1 SS18L1 DMC1 CA10 GSTK1 LMAN2L GPR158 ZNF691 HMCN1 SLC9A2 BOLL CLASP1 MED8 ELOVL7 CRY2 PLAT SNRNP27 SLC25A4 CPNE1 HBEGF S100A7P3
POMGNT2 ZBED8L SPRR4 SLC17A8 ZNRF2 MAML2 TIAM2 RALGAPA1 CASQ2 BTNL3 POC1B-GALNT4 RPS8 XKR5 ACLY YIPF3 GALNT4 AIPL1 ALOX12 MLKL GPNMB SCRG1 ZBTB11 CARINH GLUL FLOT1
CYGB IFI44L PLCH1 HIP1 SLC6A6 UGT3A2 EIF2S3 DCLK1 C3orf38 FNBP1L C2orf72 GOLGA7 STN1 PDE6A PYCARD WEE1 SYTL5 PMP22 MISP GOLPH3 FLG2 FANCD2OS PXT1 CLCNKA CLCNKB
AGBL2 CD164 KIAA1191 FOXJ2 SLC19A1 PAK1 KPNA3 KRTAP1-3 COX20
